adenylate cyclase-activating dopamine receptor signaling pathway
Homo sapiens, Gene Ontology annotations

An adenylate cyclase-activating G protein-coupled receptor signaling pathway initiated by dopamine binding to its receptor, and ending with the regulation of a downstream cellular process.

Identifier: GO:0007191
Synonyms: dopamine receptor, adenylate cyclase activating pathway; dopamine receptor, adenylyl cyclase activating pathway
Parent terms: is a adenylate cyclase-activating G protein-coupled receptor signaling pathway; is a G protein-coupled dopamine receptor signaling pathway
Aspect: biological process
Evidence codes: IBA biological aspect of ancestor; IDA direct assay; IEA electronic annotation; IMP mutant phenotype; ISS sequence or structural similarity

Genes annotated directly (9):
- DRD5 (dopamine receptor D5): involved in, IDA PMID:1826762; IDA PMID:18403039; IDA PMID:37221270
- GNAL (G protein subunit alpha L): involved in, IBA
- ADCY6 (adenylate cyclase 6): involved in, IDA PMID:18403039
- GNAS (GNAS complex locus): involved in, IDA PMID:17110384; IDA PMID:37221270; ISS; IBA
- DRD3 (dopamine receptor D3): involved in, IDA PMID:18424554
- PTGER1 (prostaglandin E receptor 1): involved in, IEA
- GNG2 (G protein subunit gamma 2): involved in, ISS
- GNB1 (G protein subunit beta 1): involved in, ISS
- DRD1 (dopamine receptor D1): involved in, IDA PMID:1282671; IDA PMID:17760784; IDA PMID:18403039; IDA PMID:2144334; 11 more
